SHPRH (Homo sapiens): relations recorded in curated interaction databases

SHPRH interacts with AGO2 (BioGRID) [PMID 31137016]; ARID4B (BioGRID) [PMID 24981860]; BBX (BioGRID) [PMID 24981860]; BCL11A (BioGRID) [PMID 24981860]; BCL11B (BioGRID) [PMID 24981860]; BORCS6 (IntAct/BioGRID) [PMID 25416956]; BPTF (BioGRID) [PMID 24981860]; BRMS1L (BioGRID) [PMID 24981860]; C17orf49 (BioGRID) [PMID 24981860]; CDK2AP1 (BioGRID) [PMID 24981860]; CENPA (BioGRID) [PMID 34079125]; CHD3 (BioGRID) [PMID 24981860]; CHD4 (BioGRID) [PMID 24981860]; CHD5 (BioGRID) [PMID 24981860]; CUL3 (BioGRID) [PMID 35563538]; DDRGK1 (BioGRID) [PMID 32807901]; DTL (BioGRID) [PMID 23555860, 29343848]; EDARADD (IntAct/BioGRID) [PMID 25416956]; EED (BioGRID) [PMID 24981860]; EZH2 (BioGRID) [PMID 24981860]; FBXW7 (IntAct/BioGRID) [PMID 16169070]; FDFT1 (IntAct/BioGRID) [PMID 16169070]; FKBP5 (BioGRID) [PMID 35271311]; FMO2 (BioGRID) [PMID 22242598]; GATAD1 (BioGRID) [PMID 24981860].
SHPRH interacts with GATAD2A (BioGRID) [PMID 24981860]; GATAD2B (BioGRID) [PMID 24981860]; H2AC4 (BioGRID) [PMID 27248496]; H2AC8 (BioGRID) [PMID 27248496]; H2BC21 (BioGRID) [PMID 35271311]; H3-3A (BioGRID) [PMID 36089195]; H3-3B (BioGRID) [PMID 36089195]; H3C1 (IntAct/BioGRID) [PMID 25281560, 28400511, 31434570, 34079125, 36089195]; H3C10 (IntAct/BioGRID) [PMID 25281560, 28400511, 31434570, 34079125, 36089195]; H3C11 (IntAct/BioGRID) [PMID 25281560, 28400511, 31434570, 34079125, 36089195]; H3C12 (IntAct/BioGRID) [PMID 25281560, 28400511, 31434570, 34079125, 36089195]; H3C2 (IntAct/BioGRID) [PMID 25281560, 28400511, 31434570, 34079125, 36089195]; H3C3 (IntAct/BioGRID) [PMID 25281560, 28400511, 31434570, 34079125, 36089195]; H3C4 (IntAct/BioGRID) [PMID 25281560, 28400511, 31434570, 34079125, 36089195]; H3C6 (IntAct/BioGRID) [PMID 25281560, 28400511, 31434570, 34079125, 36089195]; H3C7 (IntAct/BioGRID) [PMID 25281560, 28400511, 31434570, 34079125, 36089195]; H3C8 (IntAct/BioGRID) [PMID 25281560, 28400511, 31434570, 34079125, 36089195]; H4C1 (IntAct/BioGRID) [PMID 28514442, 31434570, 33961781]; H4C11 (IntAct/BioGRID) [PMID 28514442, 31434570, 33961781]; H4C12 (IntAct/BioGRID) [PMID 28514442, 31434570, 33961781]; H4C13 (IntAct/BioGRID) [PMID 28514442, 31434570, 33961781]; H4C14 (IntAct/BioGRID) [PMID 28514442, 31434570, 33961781]; H4C15 (IntAct/BioGRID) [PMID 28514442, 31434570, 33961781]; H4C16 (IntAct/BioGRID) [PMID 28514442, 31434570, 33961781]; H4C2 (IntAct/BioGRID) [PMID 28514442, 31434570, 33961781].
SHPRH interacts with H4C3 (IntAct/BioGRID) [PMID 28514442, 31434570, 33961781]; H4C4 (IntAct/BioGRID) [PMID 28514442, 31434570, 33961781]; H4C5 (IntAct/BioGRID) [PMID 28514442, 31434570, 33961781]; H4C6 (IntAct/BioGRID) [PMID 28514442, 31434570, 33961781]; H4C8 (IntAct/BioGRID) [PMID 28514442, 31434570, 33961781]; H4C9 (IntAct/BioGRID) [PMID 28514442, 31434570, 33961781]; HAT1 (BioGRID) [PMID 24981860]; HLTF (IntAct/DIP/BioGRID) [PMID 18719106, 21396873]; HMGXB4 (BioGRID) [PMID 24981860]; HNRNPL (BioGRID) [PMID 28611215]; HSPA9 (IntAct/BioGRID) [PMID 30021884]; LIN37 (BioGRID) [PMID 24981860]; LIN9 (BioGRID) [PMID 24981860]; LPP (IntAct) [PMID 16169070]; MAGEA9 (BioGRID) [PMID 33961781]; MAGEA9B (BioGRID) [PMID 33961781]; MBD2 (BioGRID) [PMID 24981860]; MBD3 (BioGRID) [PMID 24981860]; MLH1 (BioGRID) [PMID 35784486]; MTA1 (BioGRID) [PMID 24981860]; MTA2 (BioGRID) [PMID 24981860]; MTA3 (BioGRID) [PMID 24981860]; MTF2 (BioGRID) [PMID 24981860]; MYBL2 (BioGRID) [PMID 24981860]; NFAT5 (BioGRID) [PMID 31376680].
SHPRH interacts with PARP1 (BioGRID) [PMID 35271311]; PCNA (BioGRID) [PMID 17108083, 28924044, 31973093]; PHF1 (BioGRID) [PMID 24981860]; POLR1A (BioGRID) [PMID 28400511]; PPIB (IntAct/BioGRID) [PMID 30021884]; PPP4R1L (BioGRID) [PMID 33961781]; PTGES3 (BioGRID) [PMID 33961781]; PWWP2A (BioGRID) [PMID 24981860]; RAD18 (IntAct/DIP/BioGRID) [PMID 17108083, 21396873, 25023518]; RBBP4 (IntAct/BioGRID) [PMID 24981860, 33961781, 35271311, 37689310]; RBBP7 (IntAct/BioGRID) [PMID 26186194, 28514442, 33961781]; RBX1 (BioGRID) [PMID 30349055]; S100A2 (BioGRID) [PMID 33961781]; S100P (BioGRID) [PMID 33961781]; SAP130 (BioGRID) [PMID 24981860]; SAP30 (BioGRID) [PMID 24981860]; SIN3A (BioGRID) [PMID 24981860]; SIN3B (BioGRID) [PMID 24981860]; SMARCA1 (BioGRID) [PMID 24981860]; SUDS3 (BioGRID) [PMID 24981860]; SUZ12 (BioGRID) [PMID 24981860]; TEPSIN (IntAct) [PMID 32073997]; UBE2A (BioGRID) [PMID 17108083]; UBE2B (IntAct/DIP) [PMID 17108083]; UBE2D1 (BioGRID) [PMID 31434570].
SHPRH interacts with UBE2N (IntAct/DIP/BioGRID) [PMID 17108083]; UBE2V2 (IntAct/DIP/BioGRID) [PMID 17108083]; UBTF (BioGRID) [PMID 28400511]; USP1 (BioGRID) [PMID 31376680]; USP36 (IntAct/BioGRID) [PMID 19615732]; USP49 (IntAct/BioGRID) [PMID 19615732]; VIRMA (BioGRID) [PMID 29507755]; ZNF219 (BioGRID) [PMID 24981860]; ZNF330 (BioGRID) [PMID 34079125]; ZNF512B (BioGRID) [PMID 24981860]; ZRANB1 (BioGRID) [PMID 33853758].